Choristoneura rosaceana: curated Gene Ontology annotations
Source: UniProt-GOA
Evidence codes: IDA direct assay; IMP mutant phenotype; ISS sequence or structural similarity

mitochondrial inner membrane (cellular component, GO:0005743)
- COII (Cytochrome c oxidase subunit 2): located in, ISS
- COI (Cytochrome c oxidase subunit 1): located in, ISS

acyl-CoA 11-(Z)-desaturase activity (molecular function, GO:0017105)
- Q8ISS3 (Acyl-CoA Delta(11) desaturase): enables, IMP PMID:15455060

cytochrome-c oxidase activity (molecular function, GO:0004129)
- COII: enables, ISS
- COI: enables, ISS

fatty acid metabolic process (biological process, GO:0006631)
- Q8ISS3: involved in, IDA PMID:15455060

pheromone biosynthetic process (biological process, GO:0042811)
- Q8ISS3: involved in, IMP PMID:15455060
